Organism: Danio rerio
Source: Gene Ontology annotations
Aspect: cellular component
Evidence codes: IBA biological aspect of ancestor; ISS sequence or structural similarity

Genes annotated directly (2):
- asxl2 (ASXL transcriptional regulator 2): part of, IBA
- bap1 (BRCA1 associated deubiquitinase 1): part of, ISS

GO term: PR-DUB complex
A multimeric protein complex that removes monoubiquitin from histone H2A. In Drosophila and mammals, the core of the complex is composed of Calypso/BAP1 and Asx/ASXL1, respectively.
Identifier: GO:0035517
Synonyms: Polycomb repressive deubiquitinase complex
Parent terms: is a PcG protein complex
